Organism: Homo sapiens
Source: DSigDB
Evidence: PubChem bioassay activity

Targets (2):
- EHMT2 (euchromatic histone lysine methyltransferase 2): Potency 17.7828 uM
- MAPT (microtubule associated protein tau): Potency 19.9526 uM

Compound: 57256-34-5
